# PSPC1-AS2

Organism: Homo sapiens
Source: Enrichr library lncHUB lncRNA Co-Expression
Set type: genes whose expression correlates most with the named gene across public RNA-seq samples
Resource: https://amp.pharm.mssm.edu/lnchub/

Genes (100):
ACYP1, ADAT2, AGAP4, AGAP6, ANKRD10, ARGLU1, BRICD5, C3orf62, C5orf63, C6orf163, CATSPER2, CCDC12, CCDC14, CCDC66, CCNL2, CDK3, CENATAC, CHKB, CHKB-CPT1B, CLHC1, CLK1, DPH7, ERMARD, EXOSC8, FAM193B,
FRA10AC1, GNRH1, GOLGA6L4, HMGB1, LOC102724594, LUC7L, LUC7L3, MED4, MITD1, MRPS31, MTIF3, MTRF1, N4BP2L2, NEIL1, NPIPA2, NPIPA3, NPIPA5, NPIPA7, NPIPA8, NPIPB11, NPIPB12, NPIPB2, NPIPB3, NPIPB4, NPIPB6,
NPIPB7, NPIPB8, NPIPB9, ORMDL1, PABPN1, PAN3, PAXX, PDE6C, PHF11, PNKP, PRPF39, PSPC1, QTGAL, RBM26, RBM39, RBM5, RBM6, RNASEH2B, RPL21, RPL34, RSRP1, RWDD3, SAPCD1, SCLT1, SFI1,
SMIM8, SNRNP35, SUGT1, SUPT20H, TBC1D3F, TBC1D3H, THOC1, THUMPD2, TIA1, TRA2A, TRIM13, TRMT13, UPF3A, USP50, USPL1, VCPKMT, WDR27, ZBTB48, ZMYM2, ZMYM5, ZNF354B, ZNF692, ZNF700, ZNF891, ZRSR2
